# Metabolic Bone Disorder

Organism: Homo sapiens
Source: DisGeNET, curated associations
Class: Disease or Syndrome

Associated genes (14):
- IGF1 (insulin like growth factor 1): score 0.50; CTD; 1 papers
- ALPL (alkaline phosphatase, biomineralization associated): score 0.33; CTD; 1 papers
- CYP27A1 (cytochrome P450 family 27 subfamily A member 1): score 0.30; CTD; 1 papers
- DHCR7 (7-dehydrocholesterol reductase): score 0.30; CTD; 1 papers
- ESR1 (estrogen receptor 1): score 0.30; CTD; 1 papers
- GC (GC vitamin D binding protein): score 0.30; CTD; 1 papers
- KCNMA1 (potassium calcium-activated channel subfamily M alpha 1): score 0.30; CTD; 1 papers
- LRP2 (LDL receptor related protein 2): score 0.30; CTD; 1 papers
- MMP2 (matrix metallopeptidase 2): score 0.30; CTD; 1 papers
- SLC20A1 (solute carrier family 20 member 1): score 0.30; CTD; 1 papers
- ANKRD11 (ankyrin repeat domain 11): score 0.30; CTD; 1 papers
- CTC1 (CST telomere replication complex component 1): score 0.30; CTD; 1 papers
- CYP2R1 (cytochrome P450 family 2 subfamily R member 1): score 0.30; CTD; 1 papers
- PHOSPHO1 (phosphoethanolamine/phosphocholine phosphatase 1): score 0.30; CTD; 1 papers

UMLS: C0005944
